# Pulmonary artery familial dilatation

Organism: Homo sapiens
Source: Enrichr library Rare Diseases AutoRIF Gene Lists
Set type: genes associated with a disease
Resource: https://amp.pharm.mssm.edu/geneshot/

Genes (15):
ACE SLC2A10 BMPR2 FBN1 SCD ATL3 STAT5B PAH GRK2 NOS3 MVP RTN4 RHO STAT5A PIP
